# inverted nipples

Organism: Homo sapiens
Source: Harmonizome dataset HPO Gene-Disease Associations
Set type: phenotype
Association: gene-phenotype associations by mapping disease genes to disease phenotypes
Measurement: association by data aggregation

The presence of nipples that instead of pointing outward are retracted inwards. (Human Phenotype Ontology, HP_0003186)

Genes (7):
TBX3, EZH2, DPAGT1, ACOX1, PIGT, PMM2, ALG11

Link: http://compbio.charite.de/hpoweb/showterm?id=HP:0003186
